brain very small
Homo sapiens, Harmonizome dataset HPO Gene-Disease Associations

Link: http://compbio.charite.de/hpoweb/showterm?id=HP:0001322
Set type: phenotype
Association: gene-phenotype associations by mapping disease genes to disease phenotypes
Measurement: association by data aggregation

Genes (279):
MUC1, PPT1, PGAP2, AP4E1, ARX, ASXL1, BRAF, OCLN, PEX19, POLR3A, ACTB, ERCC1, SLC52A3, PLA2G6, PANK2, SMC1A, GLYCTK, ADSL, QARS, GJC2, LHX1, TUBGCP6, MT-TQ, ADK, TBC1D20,
CLPP, VRK1, RAB23, CDKL5, SUMF1, ZC4H2, TMCO1, SUCLG1, MYO5A, MT-CO2, DMPK, KANK1, ERCC2, MOCS2, BSCL2, OCA2, PCCB, PUF60, MBTPS2, IKBKG, KIF7, PPP2R2B, ATRX, TERT, ASPA,
CTDP1, STXBP1, TECPR2, TYROBP, SC5D, DNMT1, NOTCH3, MT-TW, NIPBL, RTEL1, RAD21, MT-ND4, RUNX2, POLG, PCCA, ELN, WHRN, B3GLCT, HIC1, MAP2K1, COL18A1, MT-TL1, BCS1L, MVK, WDR81,
SHANK3, NSDHL, GFM1, FARS2, CLIP2, KMT2D, MT-TS2, OPHN1, CHMP2B, MFSD8, RAB18, TWNK, CYFIP1, CLN3, MT-CO1, ELOVL4, RNASEH2B, KCNT1, FUCA1, MTRR, HNF1B, RAB3GAP2, LMNB1, HRAS, FBXL4,
MED17, ACTG1, SLC2A1, SKI, GNAO1, CTSF, PRDM16, GALC, EXOSC3, LYRM7, PQBP1, TREX1, MT-TF, SLC2A3, MECP2, MT-CO3, NEXMIF, RNF216, CTNS, SERPINI1, KCTD7, VCP, DOCK6, CTSD, BMP4,
MPLKIP, KCNAB2, MOCS1, SLC52A2, SLC17A5, ZNF335, FADD, DOLK, GTF2I, EHMT1, WFS1, HTT, MTR, WDR45, MT-ND1, RFC2, SMC3, IFIH1, PIGL, TBL2, DGUOK, PCDH15, GTF2IRD1, TPP1, RAB3GAP1,
TREM2, HARS2, LARS2, SEPSECS, SNRPN, PDZD7, DYRK1A, MT-ND6, CHCHD10, ACY1, KIFBP, ALDH7A1, ATP10A, NAGA, SUCLA2, HEPACAM, BTD, ST3GAL5, UCHL1, EPG5, CDH23, GNAQ, YWHAE, PCK1, LIMK1,
PEX7, ERCC8, CASK, CLN8, AMPD2, ATP8A2, ERCC5, VPS53, PRNP, RPS6KA3, HDAC8, FH, TINF2, MOGS, HSD17B4, GBA2, GLUL, SPG11, ALG3, TK2, CLN6, TMEM70, CLP1, VPS13A, AGA,
NDP, NFIX, BCAP31, KDM6A, USH1C, MAP2K2, SPG7, ADGRV1, MT-ND5, TBC1D24, SETBP1, SLC33A1, COG4, DHFR, NAA10, RMND1, ERCC6, ABCD4, MT-TH, MMADHC, USH2A, PDHA1, PSEN1, PAFAH1B1, RNASEH2A,
SLC25A15, AIMP1, GBA1, DKC1, AUH, AP1S2, MMACHC, PIGT, C9orf72, SLC9A6, MARS2, TTC19, PSAP, GABRD, GLB1, SCN1A, MT-TS1, STAMBP, FIG4, BAZ1B, PIGA, L2HGDH, PGAP1, DPYD, ACO2,
KRAS, SERAC1, UBE3A, CIB2, ERCC4, CISD2, SLC39A4, CYP27A1, ALG1, IBA57, TSEN54, VTI1A, TBP, MYO7A, FMR1, SLC25A22, NDE1, SLC35A2, POMT2, USH1G, RARS2, MEF2C, B4GALNT1, ALS2, GRN,
TCTN3, COQ9, SLC35C1, ROGDI
